# serine-type exopeptidase activity

Organism: Bos taurus
Source: Gene Ontology annotations
Aspect: molecular function
Evidence codes: IEA electronic annotation

Catalysis of the hydrolysis of a peptide bond not more than three residues from the N- or C-terminus of a polypeptide chain by a catalytic mechanism that involves a catalytic triad consisting of a serine nucleophile that is activated by a proton relay involving an acidic residue (e.g. aspartate or glutamate) and a basic residue (usually histidine).

Genes annotated directly: enables, IEA (4):
DPP7, HPN, PRCP, PRSS16

Further genes annotated to more specific terms (6):
ACE CPVL CTSA SCPEP1 TPP1 TPP2

Identifier: GO:0070008
Parent terms: is a serine-type peptidase activity; is a exopeptidase activity
Child terms with annotated genes: serine-type carboxypeptidase activity (4); tripeptidyl-peptidase activity (3)
